precorrin-2 dehydrogenase activity
Schizosaccharomyces pombe, Gene Ontology annotations

Catalysis of the reaction: NAD+ + precorrin-2 = 2 H+ + NADH + sirohydrochlorin.

Identifier: GO:0043115
Synonyms: 1,3-dimethyluroporphyrinogen III dehydrogenase activity; dihydrosirohydrochlorin dehydrogenase activity
Parent terms: is a oxidoreductase activity, acting on the CH-CH group of donors, NAD or NADP as acceptor
Aspect: molecular function
Evidence codes: IBA biological aspect of ancestor; IEA electronic annotation

Genes annotated directly (1):
- met8 (siroheme synthase): enables, IEA; IBA
